# dimethoate

Organism: Homo sapiens
Source: DSigDB
Evidence: text mining of abstracts

Genes named with it (5):
- AATF (apoptosis antagonizing transcription factor): PMID 21461159, 20390953, 24052565, 21584215, 22840586
- ACHE (acetylcholinesterase (Yt blood group)): PMID 24459918, 23246662, 22609974, 19917271, 22315558, 24084001
- GPX1 (glutathione peroxidase 1): PMID 21806655, 24724477, 20359872, 22034174, 22844700, 21163531
- PALLD (palladin, cytoskeletal associated protein): PMID 21919187, 23376178, 20060669, 21793158, 22467368, 22177304
- SLC7A1 (solute carrier family 7 member 1): PMID 20077558, 21435680, 22609974, 21861917, 21806655, 21822926
